Organism: Mus musculus
Source: Enrichr library Azimuth 2023
Set type: marker genes of a cell type
Resource: https://azimuth.hubmapconsortium.org/

Genes (9):
- Ly6c1 (lymphocyte antigen 6 family member C1)
- Ly6a (lymphocyte antigen 6 family member A)
- Bsg (basigin)
- Klf2 (Kruppel-like transcription factor 2 (lung))
- Pltp (phospholipid transfer protein)
- Slco1a4 (solute carrier organic anion transporter family, member 1a4)
- Slc2a1 (solute carrier family 2 (facilitated glucose transporter), member 1)
- Mecom (MDS1 and EVI1 complex locus)
- Adgrl4 (adhesion G protein-coupled receptor L4)

Gene list: Mouse Motor Cortex-cluster-Endothelial Cell
